renal cortical capillary
Mus musculus, Alliance of Genome Resources curated wild-type expression

Identifier: EMAPA:30037
Parent terms: is a renal capillary; part of renal cortical vasculature; part of renal small blood vessel
Aspect: anatomical structure

Genes expressed here (19):
- Depp1 (DEPP1 autophagy regulator): (TS26, RNA in situ)
- S100a10 (S100 calcium binding protein A10 (calpactin)): (TS26, RNA in situ)
- Aqp1 (aquaporin 1): (TS23, immunohistochemistry); (TS28, immunohistochemistry)
- Heyl (hairy/enhancer-of-split related with YRPW motif-like): (TS23, RNA in situ)
- Pecam1 (platelet/endothelial cell adhesion molecule 1): (TS26, RNA in situ); (TS28, RNA in situ)
- Mpp3 (membrane protein, palmitoylated 3 (MAGUK p55 subfamily member 3)): (TS28, RNA in situ)
- Id3 (inhibitor of DNA binding 3): (TS23, RNA in situ)
- Sox7 (SRY (sex determining region Y)-box 7): (TS23, RNA in situ)
- Rgs5 (regulator of G-protein signaling 5): (TS23, RNA in situ)
- Egr1 (early growth response 1): (TS23, RNA in situ)
- Actc1 (actin, alpha, cardiac muscle 1): (TS28, RNA in situ)
- Tek (TEK receptor tyrosine kinase): (TS27, RNA in situ) PMID:10446940; (TS27, immunohistochemistry) PMID:10446940
- Rassf9 (Ras association (RalGDS/AF-6) domain family (N-terminal) member 9): (TS26, RNA in situ)
- Mgp (matrix Gla protein): (TS28, RNA in situ)
- Spi1 (Spi-1 proto-oncogene): (TS23, RNA in situ)
- Csrp1 (cysteine and glycine-rich protein 1): (TS23, RNA in situ)
- Vim (vimentin): (TS26, RNA in situ)
- Bcl6b (B cell CLL/lymphoma 6, member B): (TS23, RNA in situ)
- Sox18 (SRY (sex determining region Y)-box 18): (TS23, RNA in situ); (TS27, RNA in situ)
